LRRN1 (Homo sapiens): relations recorded in curated interaction databases

LRRN1 interacts with GHITM (IntAct/BioGRID) [PMID 28514442, 33961781]; HNRNPL (BioGRID) [PMID 28611215]; NGEF (BioGRID) [PMID 33961781]; PDCD6IP (IntAct/BioGRID) [PMID 35044719]; PTPRD (IntAct/BioGRID) [PMID 28514442, 33961781]; ST7 (IntAct/BioGRID) [PMID 28514442]; TRAF1 (IntAct/BioGRID) [PMID 32296183].